GO0051457 maintenance of protein location in nucleus
Mus musculus, miEAA, miRWalk GO mature

microRNAs (8):
mmu-miR-124-3p, mmu-miR-15b-5p, mmu-miR-16-5p, mmu-miR-195a-5p, mmu-miR-223-3p, mmu-miR-24-3p, mmu-miR-322-5p, mmu-miR-340-5p
